Set: hsa-miR-4764-5p
Species: Homo sapiens
Database: Harmonizome dataset TargetScan Predicted Nonconserved microRNA Targets
Link: http://www.targetscan.org/cgi-bin/targetscan/vert_70/targetscan.cgi?mirg=hsa-miR-4764-5p
Set type: microRNA
Association: target gene-microRNA associations predicted using nonconserved miRNA seed sequences
Measurement: association by computational motif search

Genes (353):
DMRTA1, SYNE2, MRPL34, CDH23, PCK1, ZNF420, PIGC, CALHM2, POMC, CLEC4D, RNASE9, CFAP68, OPRK1, BTD, TFDP3, LRRN1, COMMD8, ZFY, ZNF415, RUBCNL, FHOD3, ZNF75A, YOD1, NME1, IFT38,
ZNF233, CD109, NFX1, TOGARAM1, PHB1, DDX20, ZNF695, GTPBP8, GPLD1, KEL, POC1A, MIGA2, TRIOBP, GLRB, PPM1M, BDKRB2, ZNF197, RMND5A, CNOT7, OAS2, SLC6A5, IFT22, ACOT8, DDX46, OCA2,
KLHL5, GABARAP, DHX32, CYP19A1, ENTREP3, RAB7A, DTNA, LOC253044, RFC3, MIA3, DNAJC16, TIAM1, SGPP1, MED22, KCNJ6, SLC5A1, ASB15, FGD4, PPIL1, KIAA0930, GSG1, SLC66A1LP, WNT5A, PDCD1, PIAS3,
HROB, TSTD2, KCNH2, THAP9, ZNF678, IHH, GALNT16, ELOVL4, ZSWIM1, RGPD2, TMEM125, GFOD1, ZNF664-RFLNA, RXRB, MIER1, ARSD, ACER2, FNDC7, RAB6D, CABLES2, VPS4A, TUBB4B, TFDP1, CNPY2, SPG21,
RFLNA, LAPTM4B, ZIM3, NUDT13, FLYWCH1, POMK, BRD3, CCDC137, ENTPD1, OPN4, DYDC2, GTF2E1, RGPD1, SLC32A1, ACTMAP, SPRED2, MAPT, RAB9A, KIAA0513, GABRP, PRKAG2, DIPK2B, GUCA1A, EIF2B2, CHST1,
TREM1, KIAA1586, ADGRF1, CXCL16, DDX3Y, GATA6, NANOS1, PDE1B, NME4, GUCY1B1, MAST4, RGS11, ANKRD24, C1QB, TRIM67, MUC13, COL8A2, FOSL1, DRAM1, ELF5, TCAF2, GFRA1, PARM1, P2RY1, FCGR2A,
ALDH1A2, PRDM4, CEND1, UBR2, ZHX1, SLC1A7, NSUN5, NRG1, AKNA, RCVRN, RBCK1, SLC16A10, FCGR2B, HECTD3, SLC47A1, KLHL21, BAZ2B, SLC4A5, C1orf116, TXNDC5, L3MBTL4, MMRN1, TCF3, NT5C1B, RNF123,
OSBP, DUSP7, FCRL1, CHP1, HMOX1, CRACR2A, WNT7B, TSC22D3, KIAA1217, DRC3, PURB, ST3GAL4, CSNK1G3, FADS1, ENDOD1, SPRY1, B3GNT3, RAVER1, CLDN19, PEX26, MUC20, SIGLEC14, PSMF1, ME2, TET1,
CLASP2, APOA5, TTC5, CHD7, BCAM, DAB2, MIR1915HG, CPT1C, LRRC37A3, BRCC3, PVR, RTN3, NUBP1, ASAP3, SYNDIG1L, CA12, UBXN2B, LDOC1, NOX5, IL17C, AP3M2, LAD1, APBA2, DIRAS3, CHAC2,
TMEM169, TRIM17, CCDC9, FBXL2, MAGEA8, TMEM86A, CARINH, CCDC25, TXK, KANSL1, ST7L, DDTL, PLXNB3, TFB2M, THEM6, SSH1, ZNF562, SLC9A2, B3GNT5, SLC28A1, RBPJL, NSD3, ATP2A3, TTYH2, FA2H,
NLRP2, CYB5D1, EMG1, RNF112, SLC22A15, CDC16, ADORA1, STAT1, AP3M1, ARL13A, PIERCE1, SLC16A7, TMCO1, HSD3B7, OGN, FLG2, ALKAL2, ITGB5, ZBTB7C, SPA17, PCDHGC3, LHFPL2, TSGA10, ZNF331, STYK1,
TMPRSS2, TLE2, SLC7A11, SRGAP3, MTRNR2L3, PRELP, PRDX6, SLC25A48, SEC24A, TMEM87B, SIGLECL1, BDNF, ST18, CUL4B, PLEKHH1, LHFPL5, XRRA1, TRIM26, ZDHHC17, HS6ST2, GLB1L2, LATS1, FAM133A, ZNF799, HSPA1L,
IQGAP1, SH2D1B, DHTKD1, PRND, RAPGEF4, USP37, PIK3R2, NXF2, EGLN3, TSPAN31, PLS1, ESPNL, PGAP2, CD320, LEF1, LRTOMT, PTDSS2, VSTM4, MS4A15, MTF1, USP6NL, ERRFI1, CRACD, ST6GAL2, NXF2B,
DUSP16, PCCB, LRP1B, CHMP2B, PIK3CG, BCLAF1, CXorf38, FRMD6, RNF207, RUFY2, SPATA2, B4GALT1, GLYATL1, PSMA4, ATG14, GCOM1, RUNX3, FLJ44635, AGBL4, SLC25A44, ZNF443, LENG9, OAS1, TPP2, PTH2R,
POLR2M, SERPINA9, CNGA2
